Organism: Homo sapiens
Source: Harmonizome dataset TargetScan Predicted Conserved microRNA Targets
Set type: microRNA
Association: target gene-microRNA associations predicted using conserved miRNA seed sequences
Measurement: association by computational motif search

Genes (212):
CPXM2, TNKS, NIPBL, EIF4B, PFKFB3, ARHGAP20, SLC60A2, PTGS2, NDRG2, GGCX, FBRS, UPF2, GAN, NOLC1, TIMP3, RNF39, GCLC, PLA2G4E, C16orf90, VPS26B, VANGL2, SLC34A1, CLDN2, ZNF740, UBXN10,
RIMS4, FRAT2, USP32, SYTL5, USP6, C1orf198, MAP2K7, SPEF1, ALDOC, CACNA1I, PPIF, MCL1, ZNF202, DCHS1, UBE2A, LRRC3, SETBP1, USP2, ZFP64, BLOC1S6, KCTD7, CLMN, TFE3, SAMD4A, LMO4,
UPF1, CELF6, MLLT10, SBNO1, CGN, DHDDS, SCUBE2, PALM3, CBL, NMNAT2, RASAL2, PPP2R5D, ANKZF1, RAB35, IGFN1, DGKG, FAM133B, MDGA2, MAK, DNAJC11, FKBP4, SYPL2, WASF2, SET, NXF1,
ZDHHC3, RNF157, ASH1L, HUWE1, ADCY6, PRAG1, MGAT3, MAPT, WNT1, PPARGC1B, TET3, BRMS1, VPS52, MAST3, USP13, XPNPEP2, E2F4, SLC25A22, BTG1, VPS53, METTL9, PRR12, RGMB, MMAB, SLC24A2,
HES2, MEPCE, TENT4B, PBX2, SRF, ZDHHC5, LMNB2, SETD1A, NLGN2, TUB, PAN2, PAX8, ABHD2, PPP1R11, KCNA3, TMEM33, GNG2, FNDC5, TLCD3B, RAB11FIP4, ETV6, CBX6, SFXN5, SETD1B, TTC39C,
KIF17, RELT, FAM53C, GLP1R, SMIM43, ELK1, ESRRA, SERINC5, MEF2D, SPRY4, DPF2, TNFRSF1B, PDAP1, RHOV, FAM216B, LINC02898, TSC22D3, BCAM, KLF12, EMX1, STAC2, ARRDC1, WSCD2, VEGFB, ANGEL1,
IGFBP5, ENG, COXFA4L2, FZD5, ADAMTS4, GSG1L, PRKAB2, ANKRD52, MAFF, SP6, SYS1, GIGYF2, SSPN, MEX3A, WSCD1, MARCKSL1, NDST1, STK4, BSN, MAP4, MED1, CLIP3, SCN1B, MTHFR, PSKH1,
TSPAN33, TINAGL1, CACNG8, CYB5R5, SLC16A2, SYT7, TMEM63B, ZNF33B, TMEM121B, NPTX1, ZNF346, TRIM13, SAMD12, RNF40, SLC46A1, FHIP2B, CALML4, ARPIN-AP3S2, AP3S2, ATF7, CLSPN, MTR, PEG10, CACNG2, PALM2AKAP2,
ONECUT2, SMCR8, KPNA6, RIMBP2, NAV1, PPP1R3B, PRR11, MIDEAS, MIEF1, PMEPA1, SRRM4, NFIB

Set: hsa-miR-4726-3p
Link: http://www.targetscan.org/cgi-bin/targetscan/vert_70/targetscan.cgi?mirg=hsa-miR-4726-3p
